# GO2001259 positive regulation of cation channel activity

Organism: Mus musculus
Source: miEAA, miRWalk GO mature

microRNAs (9):
mmu-miR-149-5p, mmu-miR-15a-5p, mmu-miR-223-3p, mmu-miR-26a-5p, mmu-miR-324-3p, mmu-miR-34b-5p, mmu-miR-425-5p, mmu-miR-541-5p, mmu-miR-9-5p
